Set: PMC9566906-jci-132-156254-s124.xlsx-Fig2 TIGIT B-TIGIT B Cells UP Vs IL10 B Cells
Species: Homo sapiens
Database: Enrichr library Rummagene signatures
Study: PMC9566906
Set type: gene sets mined from supplementary tables of open-access papers
Resource: https://rummagene.com/

Labelled up (102):
ASB2, COLGALT2, IVNS1ABP, NSF, MCOLN2, IRF5, PTEN, KIF26B, PBX3, DOK1, HDAC9, STAC3, PLBD1, XKRX, SERPIND1, CCL22, CCDC50, ZMYND12, SCCPDH, GALNT12, MYO1E, RASA4, MYL9, CDH1, BSPRY,
ABHD6, GLUL, GZMB, PLAGL1, IER3, CKAP2L, PACSIN3, CTSC, SAMSN1, CDIP1, TRAF4, WNT16, TNFSF4, SLA2, KIF4B, GZMH, FNBP1L, STEAP1B, FKBP5, NEFH, BEND5, AHR, TJP2, S1PR1, FAM81A,
GPR34, RPS6KC1, DNASE1L3, WNT11, MAPKAP1, BCL2L10, DUSP2, CFLAR, ATF3, CYB5R2, TCF4, TOM1, CD226, CKB, RASA4B, CAMK4, TRIM9, DAAM1, FGL2, MSRB1, RAPGEFL1, PODXL, SLC2A13, PIP5K1A, POT1,
STEAP1, IPCEF1, ACY1, EXOC3, IL1A, DGKG, TFEC, TIGIT, KIF4A, RGL1, PITPNC1, CAV1, HENMT1, ST7, CXCL9, LPIN2, SLC37A2, CREM, DIS3L2, ARMC9, GNL3L, TOX2, FAIM, PON2, EPB41L5,
FYN, TLCD1
